# interleukin-1-mediated signaling pathway (GO:0070498)

Organism: Mus musculus
Source: miEAA, GO Annotations indirect mature

microRNAs (79):
- mmu-miR-106a-5p
- mmu-miR-10a-5p
- mmu-miR-10b-5p
- mmu-miR-1187
- mmu-miR-1198-5p
- mmu-miR-122-5p
- mmu-miR-124-3p
- mmu-miR-125a-5p
- mmu-miR-129-1-3p
- mmu-miR-129-2-3p
- mmu-miR-129-5p
- mmu-miR-135b-5p
- mmu-miR-142a-3p
- mmu-miR-144-3p
- mmu-miR-146a-3p
- mmu-miR-146a-5p
- mmu-miR-149-5p
- mmu-miR-150-5p
- mmu-miR-15a-5p
- mmu-miR-181a-5p
- mmu-miR-1896
- mmu-miR-203-3p
- mmu-miR-205-5p
- mmu-miR-20b-5p
- mmu-miR-26a-5p
- mmu-miR-291b-3p
- mmu-miR-297a-5p
- mmu-miR-297b-5p
- mmu-miR-297c-5p
- mmu-miR-3064-5p
- mmu-miR-3071-5p
- mmu-miR-3082-5p
- mmu-miR-3085-3p
- mmu-miR-3087-3p
- mmu-miR-3097-3p
- mmu-miR-30e-5p
- mmu-miR-31-5p
- mmu-miR-324-3p
- mmu-miR-329-3p
- mmu-miR-339-5p
- mmu-miR-342-3p
- mmu-miR-3473d
- mmu-miR-362-3p
- mmu-miR-367-3p
- mmu-miR-381-3p
- mmu-miR-433-3p
- mmu-miR-450b-5p
- mmu-miR-465a-5p
- mmu-miR-465b-5p
- mmu-miR-465c-5p
- mmu-miR-466a-5p
- mmu-miR-466d-5p
- mmu-miR-466e-5p
- mmu-miR-466g
- mmu-miR-466h-5p
- mmu-miR-466i-5p
- mmu-miR-466j
- mmu-miR-466k
- mmu-miR-466l-5p
- mmu-miR-466m-5p
- mmu-miR-466n-5p
- mmu-miR-466p-5p
- mmu-miR-489-3p
- mmu-miR-509-5p
- mmu-miR-5101
- mmu-miR-511-3p
- mmu-miR-511-5p
- mmu-miR-5134-5p
- mmu-miR-539-3p
- mmu-miR-544-5p
- mmu-miR-669m-5p
- mmu-miR-674-5p
- mmu-miR-703
- mmu-miR-706
- mmu-miR-717
- mmu-miR-7578
- mmu-miR-760-5p
- mmu-miR-877-5p
- mmu-miR-9-5p
